Gene set: Progressive sensorineural hearing loss-hypertrophic cardiomyopathy syndrome ORPHA:228012
Species: Homo sapiens
Database: Enrichr library Orphanet Augmented 2021
Set type: genes associated with a disease
Resource: http://www.orphadata.org/

Genes (101):
ADCY6 AFDN AGAP1 AMOTL2 APBB2 ARFGEF3 ARHGEF12 ATP1B1 BCAR1 CADPS2 CAMSAP2 CAP2 CCND1 CDC42BPA CDS1 CEP170B CLDN12 COL4A5 CPE CTNND1 CTTN DAB2IP DDAH1 DLG5 DST
EFNB2 EGFR ENAH EPB41L1 EPB41L4B EPN2 ERRFI1 FAT1 GAREM1 GNG12 GULP1 IMPG1 KIAA1217 KIF21A KITLG LGR4 LIFR LRIG3 LRP11 LRP6 MAGI1 MAGI3 MAL2 MID1 MPDZ
MYO1B MYO5B MYO6 NCKAP1 NDFIP2 NFIB NR2F2 NUAK1 OTUD7B PARD3B PARVA PCDH1 PCGF2 PCLO PERP PFN2 PLS3 PPIC PRICKLE2 PTK2 PTPN21 PTPRF PTPRG PTPRK RAI14
RBFOX2 RND3 SH3D19 SHROOM2 SHROOM3 SLC1A1 SLC44A3 SNX7 SOX9 SYT7 TACC2 TANC1 TEAD1 TJP1 TMEM54 TOM1L1 TRIM2 TSPAN12 TSPAN6 UNC13B VWA1 WASL WWC1 YAP1 YES1
ZFYVE9
